Set: SUMO1
Organism: Homo sapiens
Source: Harmonizome dataset Hub Proteins Protein-Protein Interactions
Set type: hub protein
Association: protein-hub protein associations from aggregated protein-protein interaction data
Measurement: association by data aggregation
small ubiquitin-like modifier 1. This gene encodes a protein that is a member of the SUMO (small ubiquitin-like modifier) protein family. It functions in a manner similar to ubiquitin in that it is bound to target proteins as part of a post-translational modification system. However, unlike ubiquitin which targets proteins for degradation, this protein is involved in a variety of cellular processes, such as nuclear transport, transcriptional regulation, apoptosis, and protein stability. It is not active until the last four amino acids of the carboxy-terminus have been cleaved off. Several pseudogenes have been reported for this gene. Alternate transcriptional splice variants encoding different isoforms have been characterized. [provided by RefSeq, Jul 2008] (NCBI Entrez Gene Database, 7341)
Link: http://www.ncbi.nlm.nih.gov/gene/7341

Genes (193):
SYDE2, ARID5B, TP53BP1, TIE1, CASP8, PIAS1, BEND3, KIF3C, CDCA8, MX1, MRTFA, RAD54L2, PPID, PPM1J, MITF, PARK7, CHD3, NFKB2, POU5F1, PTPN1, SAE1, PLK1, SPTBN1, ZNF462, MDM2,
IKZF1, XPC, PIAS3, MSX1, H2BC21, NR3C1, RARA, SOX10, BRCA1, STOM, BABAM2, SENP6, IRF1, PKP1, FZD8, ZNF687, MAF, SOD2, PROX1, SENP1, SOX3, AXIN1, DNMT3B, SOX6, HIF1A,
ESR1, CEP170B, PLCL2, GCM1, WRN, FADD, TNFRSF1A, DCPS, ZBTB16, SREBF2, ZNF362, FAS, IRF7, INO80B, SMTN, SUMO1, ANKLE1, EGR1, AGPAT5, PLK2, RREB1, KLF7, HDAC9, SETBP1, ZNF317,
ING2, ZNF106, CPLANE1, PDGFC, OBSCN, PIAS2, UBA2, TDG, PML, RBAK, LRCH1, MCTS1, ALDH18A1, OGT, NFKBIA, PEX2, TOP1, AR, TOP2A, ZSCAN12, ZMYND11, NF1, HELQ, CHD2, C11orf65,
SLC2A1, TOE1, NCOA3, PPP1R10, TDP2, HNRNPH3, HIPK2, KCNC3, BTBD1, NIN, PTK2, MEF2A, TOP2B, HSF1, PPIP5K2, HIPK3, TRIM24, STAB2, DAXX, GTF2IRD2, KHSRP, SMAD4, OXSR1, RAD52, HDAC4,
ZNF592, CENPV, FASLG, SIN3A, ALPP, ETV6, MDM4, PFKM, CREB1, TOPORS, SPATS2L, WDR33, JUN, RAD51, SREBF1, COL16A1, RPL27A, NCOA1, MEF2D, TMEM25, RSBN1, FOS, CD40, SENP2, ADISSP,
CNTN2, ADARB2, IRF3, CASP8AP2, TOGARAM1, LRP4, RANGAP1, RANBP2, CHD8, PLK3, PIAS4, ELK1, TP73, HNRNPF, RNF4, NCOA2, CHAF1A, SART1, SP3, UBE2I, IKZF3, DAW1, BCKDK, HIVEP2, TP53,
ZNF768, PARP12, FAM120C, TRAF6, SALL1, SP100, MYB, SF3A2, IRAK1, PTBP1, SP1, MBD1, IKBKG, DHX30, HTT, PTPRB, NFKB1, ZNF174
